# GABA-A receptor complex

Organism: Bos taurus
Source: Gene Ontology annotations
Aspect: cellular component
Evidence codes: IBA biological aspect of ancestor; IEA electronic annotation; ISS sequence or structural similarity

A protein complex which is capable of GABA-A receptor activity. In human, it is usually composed of either two alpha, two beta and one gamma chain of the GABA-A receptor subunits or 5 chains of the GABA-A receptor subunits rho1-3 (formally known as GABA-C receptor).

Genes annotated directly (5):
- GABRA1 (gamma-aminobutyric acid type A receptor subunit alpha1): part of, ISS; IBA
- GABRA4 (gamma-aminobutyric acid type A receptor subunit alpha4): part of, IBA; IEA
- GABRB1 (gamma-aminobutyric acid type A receptor subunit beta1): part of, ISS; IBA; IEA
- GABRB2 (gamma-aminobutyric acid type A receptor subunit beta2): part of, ISS; IBA
- GABRG2 (gamma-aminobutyric acid type A receptor subunit gamma2): part of, ISS; IBA

Genes annotated directly: part of, IBA (9):
GABRA2, GABRA3, GABRA5, GABRA6, GABRG1, GABRP, GABRQ, GABRR2, GABRR3

Identifier: GO:1902711
Parent terms: is a GABA receptor complex
